Organism: Mus musculus
Source: Gene Ontology annotations
Aspect: molecular function
Evidence codes: ISO sequence orthology

Genes annotated directly (1):
- Pirb (paired Ig-like receptor B): enables, ISO

Further genes annotated to more specific terms (2):
- Klrd1 (killer cell lectin-like receptor, subfamily D, member 1)
- Cyrib (CYFIP related Rac1 interactor B)

GO term: MHC class Ib protein complex binding
Binding to a class Ib major histocompatibility complex.
Identifier: GO:0023025
Parent terms: is a MHC protein complex binding
Child terms with annotated genes: MHC class Ib protein binding, via antigen binding groove (2)
